# regulation of signaling receptor activity

Organism: Homo sapiens
Source: Gene Ontology annotations
Aspect: biological process
Evidence codes: IDA direct assay; ISS sequence or structural similarity

Any process that modulates the frequency, rate or extent of a signaling receptor activity. Receptor activity is when a molecule combines with an extracellular or intracellular messenger to initiate a change in cell activity.

Genes annotated directly (4):
- CGA (glycoprotein hormones, alpha polypeptide): involved in, IDA PMID:24692546
- CNRIP1 (cannabinoid receptor interacting protein 1): involved in, IDA PMID:17895407
- TAFA1 (TAFA chemokine like family member 1): involved in, ISS
- TAFA4 (TAFA chemokine like family member 4): involved in, ISS

Further genes annotated to more specific terms (40):
ADAM22, CACNG2, CACNG3, CACNG4, CACNG5, CACNG7, CACNG8, CAV3, CCRL2, CHMP6, CLEC12B, CNIH2, CNIH3, CRH, CRHBP, DAPK1, ERRFI1, GPRC5A, GREM2, IL10, IL11, IL11RA, IL6ST, LGI1, LYNX1,
MINK1, OPRM1, PATE4, PRRT1, PSCA, RARRES2, SHISA7, SLURP2, SNX6, SOCS4, SOCS5, TSG101, VPS25, ZFYVE28, ZGPAT

Identifier: GO:0010469
Synonyms: regulation of signalling receptor activity
Parent terms: is a regulation of signal transduction; is a regulation of molecular function
Child terms with annotated genes: regulation of nerve growth factor receptor activity (1); regulation of cytokine activity (7); regulation of neurotransmitter receptor activity (20); regulation of GABA-A receptor activity (1); negative regulation of signaling receptor activity (12)
